Hemoglobin A, Glycosylated
Homo sapiens, Enrichr library PhenGenI Association 2021

Set type: genes mapped to variants associated with a trait
Resource: https://www.ncbi.nlm.nih.gov/gap/phegeni

Genes (323):
ABCC6, ABL1, ACP7, ACSF3, ACVR1, ACVR1C, ADAMTS16, ADGRL2, ADRA2C, AFF3, ALAD, ALDH1A2, ALG3P1, ALK, ALKAL2, AQP12A, AQP4-AS1, ARAP2, ARF1P3, ARRDC4, ASS1P10, ASS1P11, ATP10A, ATP1A1, ATP5PB,
BECN2, BIN2P2, BMP2, BNC2, C1orf162, C5orf15, CAMK1D, CASC15, CASC20, CASZ1, CCDC7, CCNG1, CD22, CD44, CDC123, CDH12, CFL1P4, CHD9, CHL1, CIROZ, CNTN5, COL11A1, COL22A1, COL6A4P2, COX5A,
CRBN, CRMP1, CYP4F35P, DCP1B, DGKB, DICER1, DLGAP2, DPP10, DPP6, DSCAM, DSCAM-IT1, DSCR4, DUOX1, EEF1A1P22, EFNA5, ELAC1, ELAC2, EN1, ENKUR, ERG, ERI3, ERI3-IT1, ESR2, ETV6, EXOSC2,
FAM13C, FAM169BP, FBXO27, FECHP1, FGGY, FKBP6, FLJ46284, FLRT2, FTLP18, G6PD, GABRR3, GALC, GALNT17, GAS2, GNG12-AS1, GPAM, GRID1, GRIK3, HDGFL1, HEY1, HMGB1P29, HMGB3P3, HNRNPC, HS3ST2, HS3ST3A1,
HSP90AB2P, HSPA8P8, HUNK, ICE1, ID4, IKBKG, INSIG2, IQSEC1, ISCA1P6, ITGA1, IZUMO3, KATNAL1, KC6, KCNA10, KCNA2, KCND3-IT1, KCNIP4, KCNJ6, KCNK9, KIF1A, KLF6, KNOP1P5, KRT18P32, KRT18P33, LAMC3,
LHX3, LIN28AP2, LINC00159, LINC00290, LINC00320, LINC00327, LINC00467, LINC00861, LINC00907, LINC01248, LINC01249, LINC01254, LINC01310, LOC101927058, LOC101927314, LOC101928383, LOC101929268, LOC102723381, LOC149351, LOC339529, LOC401478, LOC90768, LPAR3, LRIF1, LRP1B,
LRRC32, LRRC74A, MAB21L3, MALRD1, MAP2K4, MAPKAPK5P1, MAPRE1P1, MEF2B, MFAP3L, MGAT5B, MINAR1, MIPEPP2, MIR1289-2, MIR3977, MIR4470, MIR4500HG, MIR4535, MIR4778, MIR5196, MLKL, MN1, MPI, MRPL50P4, MRPL57P6, NKAIN3,
NLRP13, NPAS3, NPIPA7, NPRL3, NRG3, NRXN1, NRXN3, NTSR1, OLA1, OLFM1, OR7E162P, OR7H2P, OTOL1, PBX2, PCMTD1, PDCD6IP, PDE4DIP, PER3P1, PIK3C3, PITRM1-AS1, PLPP3, PLXNA4, POLR2M, PPP4R1L, PRDM16,
PRELID2, PRICKLE1, PRLR, PROX1, PRR16, PSMF1, PTGES3P3, PVT1, QTGAL, RAB22A, RAB31, RASAL1, RBL2, RCL1, RHOT1P1, RIBC2, RNA5SP102, RNA5SP156, RNA5SP188, RNA5SP326, RNA5SP347, RNA5SP450, RNF17, RNPS1, RNU1-15P,
RNY4P22, RPL12P36, RPL15P2, RPL15P22, RPL17P45, RPL22P7, RPL23AP59, RPL31P31, RPL34P25, RPL36AP35, RPL36P14, RPL6P18, RPL7L1P13, RPL7P13, RPS15AP22, RPS19P5, RPS27P21, RPS27P27, RPS3AP1, RPS6P15, RPS6P24, RPSAP24, RTTN, SALL3, SCAMP2,
SCRG1, SEC63P2, SELL, SEMA5A, SERPINF2, SH3RF2, SHF, SHISA6, SLC22A16, SLC23A2, SLC4A4, SLC6A5, SMAD4, SMC1B, SMIM21, SMYD2, SNRPCP8, SORCS3, SPATA13, SPEF2, SPG7, SQSTM1, SSBP1, SSX2IP, ST13P12,
ST18, STAP1, STMN2, SUMF1, SV2C, SYF2P1, SYNE2, TAS2R2, TCP1P3, TEAD4, TEKT5, TENT2, TES, TFEC, TMEM161A, TMEM18, TMEM250, TMEM65, TNFRSF19, TOMM22P6, TRAF5, TRC-GCA5-1, TRI-TAT2-1, TRIQK, TSPEAR,
TULP3, TUSC1, TXNP3, UQCRFS1P3, USP25, VAT1L, VENTXP7, VPS13A, VWDE, WDR11-DT, WDR72, WDR77, WLS, WWOX, XYLT1, YWHAZP2, YWHAZP5, ZBED1P1, ZEB1, ZFP36L2, ZNF516, ZNF608, ZNF786
